Organism: Homo sapiens
Source: miEAA, GO Annotations indirect mature

microRNAs (2):
- hsa-let-7e-5p
- hsa-miR-296-3p

microRNA set: NADP phosphatase activity (GO:0019178)
